Organism: Homo sapiens
Source: Harmonizome dataset NURSA Protein Complexes
Set type: protein complex
Association: protein-protein complex associations by identification of protein in complex recovered using IP-MS
Measurement: protein complex by immuno-precipitation followed by mass spectrometry

Genes (366):
ACTB, ACTC1, ACTG1, ACTG2, ACTL6A, AHNAK, AIP, ANLN, ANXA2, API5, ARHGEF1, ARHGEF2, ARID2, ARID4B, ARPC4, ATP1A4, ATP5F1B, ATR, BACC1, BAG2, BAG6, BAIAP2L1, BANP, BEND3, BRCA2,
BTBD10, C4B, CAD, CALML3, CALML5, CAND1, CCAR2, CCNB1, CCT2, CCT3, CCT4, CCT5, CCT7, CCT8, CDC23, CDC42EP4, CDC73, CDH15, CHD8, CHMP2A, CHTF18, CKAP5, CLASP1, CLASP2, CNOT1,
CNOT10, CNOT12, CNOT7, CNOT9, CSE1L, CSF1R, CSNK1D, CSRP1, CTNNA1, CTNND1, CUL1, DAB2, DCD, DCTN1, DDX17, DDX39A, DDX3X, DDX46, DDX5, DDX52, DIAPH1, DIAPH3, DIDO1, DMAP1, DNAH10,
DNM1L, DNM2, DSC3, DSG1, DSP, EEF1A1, EEF1A2, EEF1D, EEF2, EFTUD2, EIF3C, EIF3F, EIF4A1, EIF4A2, EIF4A3, EIF4G1, EIF4G2, ELF2, ENO1, ENO3, EOLA2, EPRS1, ESPL1, EZR, FANCI,
FBXW9, FIP1L1, FLG, FLG2, FLNA, FUBP1, FUBP3, GAPDH, GAPVD1, GATAD2A, GATAD2B, GCN1, GEMIN5, GOLGB1, GOLM1, GRB10, GSTP1, GTF2F1, GTF2I, GTF3C4, GTF3C5, GTPBP1, H2AC7, H2AC8, H2BC10,
H4C1, HCFC1, HDAC1, HDAC2, HDLBP, HELLS, HLTF, HNRNPA1, HNRNPH1, HNRNPH2, HNRNPK, HNRNPL, HNRNPLL, HNRNPM, HNRNPU, HRNR, HROB, HSP90AA1, HSP90AB1, HSPA1B, HSPA1L, HSPA2, HSPA5, HSPA6, HSPA8,
HSPB1, HSPD1, IFT80, IGFBP3, INF2, INTS1, INTS3, IPO5, IQGAP1, IRF2BP1, IVL, JUP, KANSL1, KCNE5, KCTD20, KDM2A, KIF23, KIF4B, KIFC1, KPNA1, KPNA2, LASP1, LGALS7, LMNA, LRCH1,
LRRC40, LRSAM1, MAD1L1, MAGED2, MAP2K1, MARK2, MATR3, MCM8, MED15, MED20, MED23, MEF2D, MKI67, MLH1, MOB1A, MRPL49, MSH2, MSH3, MSH6, MTA2, MYH1, MYL6, MYO1D, NCAPG, NDRG1,
NELFB, NFRKB, NFYC, NIBAN2, NLE1, NOL3, NOLC1, NOS2, NPM1, NUMA1, NUMBL, NUP107, NUP153, NUP85, NUP93, PARP1, PATL1, PBRM1, PCBP1, PCBP2, PCBP3, PDCD10, PDLIM7, PDS5A, PDXDC1,
PHGDH, PKM, PKP1, PLEC, PNO1, POLD1, POLR3F, PPIA, PPP1R10, PPP4R1, PRDX1, PRDX2, PRDX6, PRPF19, PRPF8, PRR30, PSME3, PTBP1, PTBP2, PTPRN, PUF60, PUM1, QKI, RACGAP1, RAD18,
RAD50, RAD51, RAD54L, RAF1, RALGDS, RANGAP1, RAVER1, RBBP5, RBBP7, RBM25, RBM39, RCOR1, RFC1, RFC2, RFC3, RFC4, RFX3, RIF1, RNF180, RNF40, RPA1, RPA2, RPL11, RPL19, RPLP0,
RPRD2, RPS27A, RPS4X, RRM2, RTF1, RUVBL1, RUVBL2, SCAF8, SEPTIN2, SEPTIN9, SERPINB5, SETD1A, SETX, SF3B2, SFN, SFPQ, SHCBP1, SHOC2, SIN3A, SLFN5, SMARCA4, SMARCA5, SMARCC1, SMARCC2, SMARCD3,
SMARCE1, SMC1A, SMC2, SMC3, SMC4, SPTAN1, SRP68, SRRM2, SUB1, SYMPK, SYNE2, TAF10, TAF5L, TAF6, TANC1, TAPBP, TARDBP, TBC1D15, TCP1, TERF2IP, TJP2, TLN1, TMPO, TOGARAM2, TOP2A,
TOP3B, TOPBP1, TPR, TPX2, TRIM28, TRIM33, TRIP13, TTI1, TUBA1B, TUBA1C, TUBA3E, TUBA4A, TUBB, TUBB2A, TUBB4B, TUBB6, TUBB7P, TUBGCP6, U2AF1, UBA52, UBAP2L, UBE2K, UBE2S, UBXN7, USO1,
VARS1, VIM, VIPR2, WDR5, WIZ, WRNIP1, XPO1, XRCC6, XXYLT1, YWHAZ, ZC3HAV1, ZFTRAF1, ZNF318, ZNF346, ZNF791, ZYX

Set: BL2094 (MSH2)
